# histone pre-mRNA 3'end processing complex (GO:0071204)

Organism: Homo sapiens
Source: miEAA, GO Annotations indirect mature

microRNAs (179):
hsa-miR-3124-3p, hsa-miR-320a-3p, hsa-miR-6738-3p, hsa-miR-6831-3p, hsa-miR-3680-3p, hsa-miR-1537-3p, hsa-miR-548ar-5p, hsa-miR-4724-3p, hsa-miR-6868-5p, hsa-miR-548ap-5p, hsa-miR-484, hsa-miR-6081, hsa-miR-891b, hsa-miR-616-5p, hsa-miR-548at-5p, hsa-miR-7151-3p, hsa-miR-186-5p, hsa-miR-642a-3p, hsa-miR-6832-5p, hsa-miR-605-5p, hsa-miR-550a-5p, hsa-miR-935, hsa-miR-106b-5p, hsa-miR-221-5p, hsa-miR-548as-5p,
hsa-miR-5186, hsa-miR-548ae-3p, hsa-miR-370-3p, hsa-miR-548ah-3p, hsa-miR-744-5p, hsa-miR-6858-5p, hsa-miR-101-5p, hsa-miR-15b-5p, hsa-miR-8069, hsa-miR-15a-5p, hsa-miR-4694-3p, hsa-miR-6888-3p, hsa-miR-20a-5p, hsa-miR-548b-5p, hsa-miR-6838-5p, hsa-miR-34a-5p, hsa-miR-548d-5p, hsa-miR-450b-5p, hsa-miR-1224-5p, hsa-miR-6507-5p, hsa-miR-548bb-5p, hsa-miR-1267, hsa-miR-548z, hsa-miR-362-3p, hsa-miR-615-3p,
hsa-miR-548o-5p, hsa-miR-3613-3p, hsa-miR-548aj-3p, hsa-miR-375-3p, hsa-miR-3679-5p, hsa-miR-8073, hsa-miR-6893-3p, hsa-miR-4789-3p, hsa-miR-96-3p, hsa-miR-29a-3p, hsa-miR-8485, hsa-miR-148b-3p, hsa-miR-195-5p, hsa-miR-3121-3p, hsa-miR-1277-5p, hsa-miR-219b-5p, hsa-miR-6744-5p, hsa-miR-548c-5p, hsa-miR-548ab, hsa-miR-557, hsa-miR-6504-5p, hsa-miR-2681-3p, hsa-miR-3120-5p, hsa-miR-3915, hsa-miR-3688-3p,
hsa-miR-6807-5p, hsa-miR-5582-3p, hsa-miR-550a-3p, hsa-miR-559, hsa-miR-631, hsa-miR-329-3p, hsa-miR-548y, hsa-miR-548bb-3p, hsa-miR-877-3p, hsa-miR-105-5p, hsa-miR-367-5p, hsa-miR-4643, hsa-miR-3978, hsa-miR-3661, hsa-miR-4729, hsa-miR-661, hsa-miR-129-5p, hsa-miR-548a-5p, hsa-miR-1292-5p, hsa-miR-1185-5p, hsa-miR-372-5p, hsa-miR-548i, hsa-miR-371a-5p, hsa-miR-208b-5p, hsa-miR-3116,
hsa-miR-4652-3p, hsa-miR-16-5p, hsa-miR-4703-5p, hsa-miR-548j-3p, hsa-miR-510-3p, hsa-miR-802, hsa-miR-208a-3p, hsa-miR-3529-5p, hsa-miR-30c-5p, hsa-miR-548d-3p, hsa-miR-4781-5p, hsa-miR-4689, hsa-miR-379-5p, hsa-miR-124-3p, hsa-miR-4451, hsa-miR-548am-3p, hsa-miR-25-3p, hsa-miR-548aq-5p, hsa-miR-1307-3p, hsa-miR-545-3p, hsa-miR-3942-5p, hsa-miR-1271-3p, hsa-miR-548ak, hsa-miR-548p, hsa-miR-200c-5p,
hsa-miR-4733-5p, hsa-miR-548aq-3p, hsa-miR-155-5p, hsa-miR-548au-5p, hsa-miR-7853-5p, hsa-miR-548ae-5p, hsa-miR-3664-5p, hsa-miR-4438, hsa-miR-192-5p, hsa-miR-5680, hsa-miR-137-3p, hsa-miR-371b-5p, hsa-miR-424-5p, hsa-miR-4429, hsa-miR-425-5p, hsa-miR-548ad-5p, hsa-miR-1296-5p, hsa-miR-548w, hsa-miR-548h-3p, hsa-miR-208a-5p, hsa-miR-548ac, hsa-miR-3064-5p, hsa-miR-544a, hsa-miR-3605-5p, hsa-miR-149-5p,
hsa-miR-4650-3p, hsa-miR-4502, hsa-miR-8064, hsa-miR-320d, hsa-miR-497-5p, hsa-miR-548h-5p, hsa-miR-26b-5p, hsa-miR-548e-5p, hsa-miR-382-5p, hsa-miR-494-3p, hsa-miR-550a-3-5p, hsa-miR-600, hsa-miR-3928-3p, hsa-miR-526b-5p, hsa-miR-106a-3p, hsa-miR-548am-5p, hsa-miR-548j-5p, hsa-miR-548ay-5p, hsa-miR-642b-3p, hsa-miR-320b, hsa-miR-20a-3p, hsa-miR-656-3p, hsa-miR-4743-3p, hsa-miR-373-5p, hsa-miR-1197,
hsa-miR-507, hsa-miR-548x-3p, hsa-miR-320c, hsa-miR-1-3p
